Set: positive regulation of biomineral tissue development
Species: Homo sapiens
Database: Harmonizome dataset GO Biological Process Annotations 2023
Description: Any process that activates or increases the frequency, rate or extent of biomineral tissue development, the formation of hard tissues that consist mainly of inorganic compounds. (Gene Ontology, GO_0070169)
Link: http://amigo.geneontology.org/amigo/term/GO_0070169
Set type: biological process
Association: gene-biological process associations from curated gene annotations
Measurement: association by literature curation

Genes (44):
- ISG15 (ISG15 ubiquitin like modifier)
- RXRA (retinoid X receptor alpha)
- WNT6 (Wnt family member 6)
- PKDCC (protein kinase domain containing, cytoplasmic)
- ACVR1 (activin A receptor type 1)
- WNT4 (Wnt family member 4)
- BMP7 (bone morphogenetic protein 7)
- ODAPH (odontogenesis associated phosphoprotein)
- GPM6B (glycoprotein M6B)
- ALOX5 (arachidonate 5-lipoxygenase)
- SLC8A1 (solute carrier family 8 member A1)
- AMTN (amelotin)
- TFAP2A (transcription factor AP-2 alpha)
- BMP6 (bone morphogenetic protein 6)
- BMPR2 (bone morphogenetic protein receptor type 2)
- ANO6 (anoctamin 6)
- CCNA2 (cyclin A2)
- PTH (parathyroid hormone)
- BMP4 (bone morphogenetic protein 4)
- BMPR1A (bone morphogenetic protein receptor type 1A)
- BMP2 (bone morphogenetic protein 2)
- ATRAID (all-trans retinoic acid induced differentiation factor)
- FZD9 (frizzled class receptor 9)
- BMPR1B (bone morphogenetic protein receptor type 1B)
- KL (klotho)
- ADGRV1 (adhesion G protein-coupled receptor V1)
- CEBPB (CCAAT enhancer binding protein beta)
- AMELX (amelogenin X-linked)
- TENT5A (terminal nucleotidyltransferase 5A)
- MEF2C (myocyte enhancer factor 2C)
- CYP27B1 (cytochrome P450 family 27 subfamily B member 1)
- PTN (pleiotrophin)
- NELL1 (neural EGFL like 1)
- TMEM119 (transmembrane protein 119)
- ACVR2B (activin A receptor type 2B)
- OSR2 (odd-skipped related transciption factor 2)
- ACVR2A (activin A receptor type 2A)
- ATP2B1 (ATPase plasma membrane Ca2+ transporting 1)
- RXRB (retinoid X receptor beta)
- FBXO5 (F-box protein 5)
- OXSR1 (oxidative stress responsive kinase 1)
- FBN2 (fibrillin 2)
- P2RX7 (purinergic receptor P2X 7)
- SLC20A2 (solute carrier family 20 member 2)
